# GANAXOLONE

Organism: Homo sapiens
Source: Probes & Drugs

Targets (18):
- GABRG2 (gamma-aminobutyric acid type A receptor subunit gamma2): positive allosteric modulator; biochemical pActivity 6.74; drug target
- GABRQ (gamma-aminobutyric acid type A receptor subunit theta): positive allosteric modulator; biochemical pActivity 6.74; drug target
- GABRE (gamma-aminobutyric acid type A receptor subunit epsilon): positive allosteric modulator; biochemical pActivity 6.74; drug target
- GABRA3 (gamma-aminobutyric acid type A receptor subunit alpha3): positive allosteric modulator; biochemical pActivity 6.74; drug target
- GABRG1 (gamma-aminobutyric acid type A receptor subunit gamma1): positive allosteric modulator; biochemical pActivity 6.74; drug target
- GABRP (gamma-aminobutyric acid type A receptor subunit pi): positive allosteric modulator; biochemical pActivity 6.74; drug target
- KMT2A (lysine methyltransferase 2A): biochemical pActivity 5.6
- MEN1 (menin 1): biochemical pActivity 5.6
- GABRA6 (gamma-aminobutyric acid type A receptor subunit alpha6): positive allosteric modulator; biochemical pActivity 6.74; drug target
- GABRB3 (gamma-aminobutyric acid type A receptor subunit beta3): positive allosteric modulator; biochemical pActivity 6.74; drug target
- GABRA4 (gamma-aminobutyric acid type A receptor subunit alpha4): positive allosteric modulator; biochemical pActivity 6.74; drug target
- GABRD (gamma-aminobutyric acid type A receptor subunit delta): positive allosteric modulator; biochemical pActivity 6.74; drug target
- GABRA5 (gamma-aminobutyric acid type A receptor subunit alpha5): positive allosteric modulator; biochemical pActivity 6.74; drug target
- GABRB1 (gamma-aminobutyric acid type A receptor subunit beta1): positive allosteric modulator; biochemical pActivity 6.74; drug target
- GABRB2 (gamma-aminobutyric acid type A receptor subunit beta2): positive allosteric modulator; biochemical pActivity 6.74; drug target
- GABRA2 (gamma-aminobutyric acid type A receptor subunit alpha2): positive allosteric modulator; biochemical pActivity 6.74; drug target
- GABRA1 (gamma-aminobutyric acid type A receptor subunit alpha1): positive allosteric modulator; biochemical pActivity 6.74; drug target
- GABRG3 (gamma-aminobutyric acid type A receptor subunit gamma3): positive allosteric modulator; biochemical pActivity 6.74; drug target
